Structure: tail somite
Species: Mus musculus
Database: Alliance of Genome Resources curated wild-type expression
Identifier: EMAPA:16860
Parent terms: is a somite; part of tail paraxial mesenchyme
Child terms with annotated genes: tail dermomyotome (41); tail myocoele (6); tail sclerotome (34)
Aspect: anatomical structure

Genes expressed here (136):
- Actc1 (actin, alpha, cardiac muscle 1): (TS17, RNA in situ) PMID:1618140
- Adgrg6 (adhesion G protein-coupled receptor G6): (TS17, knock-in reporter) PMID:21124978; (TS19, knock-in reporter) PMID:21124978
- Adra2a (adrenergic receptor, alpha 2a): (TS22, RNA in situ) PMID:9415717; (TS20, RNA in situ) PMID:9415717
- Aldh1a2 (aldehyde dehydrogenase family 1, subfamily A2): (TS19, RNA in situ) PMID:9106168; (TS17, RNA in situ) PMID:22387209; 1 more
- Arx (aristaless related homeobox): (TS16, RNA in situ) PMID:9256348; (TS18, RNA in situ) PMID:9256348
- Atf7ip (activating transcription factor 7 interacting protein): (TS19, RNA in situ) PMID:10777215
- Btg2 (BTG anti-proliferation factor 2): (TS17, RNA in situ) PMID:15542835; (TS19, RNA in situ) PMID:15542835; 1 more
- Ccdc88a (coiled coil domain containing 88A): (TS19, RNA in situ) PMID:15882442; (TS17, RNA in situ) PMID:15882442
- Ccn1 (cellular communication network factor 1): (TS21, immunohistochemistry) PMID:9441684
- Cdx1 (caudal type homeobox 1): (TS20, immunohistochemistry) PMID:7900985
- Cer1 (cerberus 1, DAN family BMP antagonist): (TS20, RNA in situ) PMID:9501024; (TS17, RNA in situ) PMID:10208746; 2 more
- Cib2 (calcium and integrin binding family member 2): (TS21, RNA in situ) PMID:18611855
- Col23a1 (collagen, type XXIII, alpha 1): (TS17, RNA in situ) PMID:16728390; (TS19, RNA in situ) PMID:16728390; 1 more
- Col2a1 (collagen, type II, alpha 1): (TS16, RNA in situ) PMID:10556064
- Cthrc1 (collagen triple helix repeat containing 1): (TS17, RNA in situ) PMID:16678498
- Cxcl15 (C-X-C motif chemokine ligand 15): (TS20, immunohistochemistry) PMID:10714680
- Daam1 (dishevelled associated activator of morphogenesis 1): (TS17, RNA in situ) PMID:15533824
- Daam2 (dishevelled associated activator of morphogenesis 2): (TS17, RNA in situ) PMID:15533824
- Dact1 (dishevelled-binding antagonist of beta-catenin 1): (TS17, RNA in situ) PMID:16881060
- Dact2 (dishevelled-binding antagonist of beta-catenin 2): (TS17, RNA in situ) PMID:16881060
- Dbn1 (drebrin 1): (TS20, knock-in reporter) PMID:24194600
- Des (desmin): (TS17, immunohistochemistry) PMID:9806916; (TS19, immunohistochemistry) PMID:10898959
- Dll1 (delta like canonical Notch ligand 1): (TS20, RNA in situ) PMID:14529612; (TS19, RNA in situ) PMID:11973278; 3 more
- Dmpk (dystrophia myotonica-protein kinase): (TS22, immunohistochemistry) PMID:18729234; (TS20, immunohistochemistry) PMID:18729234
- Dsp (desmoplakin): (TS18, RNA in situ) PMID:17576135
- Dusp22 (dual specificity phosphatase 22): (TS17, RNA in situ) PMID:12138158
- Dusp6 (dual specificity phosphatase 6): (TS20, RNA in situ) PMID:11960712
- Egln3 (egl-9 family hypoxia-inducible factor 3): (TS17, immunohistochemistry) PMID:10543731
- Epha4 (Eph receptor A4): (TS17, RNA in situ) PMID:11747084
- Fat1 (FAT atypical cadherin 1): (TS19, RNA in situ) PMID:10741417
- Fgf4 (fibroblast growth factor 4): (TS16, RNA in situ) PMID:1618140; (TS17, RNA in situ) PMID:1618140; 3 more
- Fgf6 (fibroblast growth factor 6): (TS17, RNA in situ) PMID:11060232
- Fgf8 (fibroblast growth factor 8): (TS20, RNA in situ) PMID:11960706; (TS17, RNA in situ) PMID:10021340; 1 more
- Fgfr1 (fibroblast growth factor receptor 1): (TS20, RNA in situ) PMID:1321062; (TS18, RNA in situ) PMID:1321062
- Flrt3 (fibronectin leucine rich transmembrane protein 3): (TS18, RNA in situ) PMID:16872596
- Fn1 (fibronectin 1): (TS17, RNA in situ) PMID:9022061; (TS15, RNA in situ) PMID:9022061
- Foxd2 (forkhead box D2): (TS15, RNA in situ) PMID:9510020
- Foxn2 (forkhead box N2): (TS19, RNA in situ) PMID:12351180; (TS20, RNA in situ) PMID:12351180; 1 more
- Fscn1 (fascin actin-bundling protein 1): (TS17, RNA in situ) PMID:15465486
- Gnas (GNAS complex locus): (TS17, RNA in situ) PMID:11118888; (TS18, RNA in situ) PMID:11118888; 1 more
- Gnasas1 (GNAS antisense RNA 1): (TS17, RNA in situ) PMID:11118888
- Gpx4 (glutathione peroxidase 4): (TS19, RNA in situ) PMID:16458079
- Hes6 (hairy and enhancer of split 6): (TS19, RNA in situ) PMID:10906477
- Hey1 (hairy/enhancer-of-split related with YRPW motif 1): (TS17, RNA in situ) PMID:10403790
- Hoxa9 (homeobox A9): (TS21, RNA in situ) PMID:7768176
- Hoxb1 (homeobox B1): (TS17, RNA in situ) PMID:9415428
- Hoxb6 (homeobox B6): (TS17, RNA in situ) PMID:26800342
- Hoxc9 (homeobox C9): (TS18, RNA in situ) PMID:7768176
- Hoxd1 (homeobox D1): (TS15, RNA in situ) PMID:11731253
- Hoxd11 (homeobox D11): (TS17, RNA in situ) PMID:11335109
- Hoxd13 (homeobox D13): (TS17, RNA in situ) PMID:11335109; (TS19, RNA in situ) PMID:1685889
- Hoxd4 (homeobox D4): (TS19, RNA in situ) PMID:10559481
- Id1 (inhibitor of DNA binding 1, HLH protein): (TS20, RNA in situ) PMID:1426618
- Il17rd (interleukin 17 receptor D): (TS20, RNA in situ) PMID:11960706
- Jade1 (jade family PHD finger 1): (TS20, knock-in reporter) PMID:14612400
- Kcne5 (potassium voltage-gated channel subfamily E regulatory subunit 5): (TS17, RNA in situ) PMID:10493825
- Kitl (kit ligand): (TS20, RNA in situ) PMID:7536655; (TS19, RNA in situ) PMID:7536655
- Klf5 (Kruppel-like transcription factor 5): (TS18, RNA in situ) PMID:17576135
- Lbx1 (ladybird homeobox 1): (TS17, RNA in situ) PMID:10079225
- Lgals1 (lectin, galactose binding, soluble 1): (TS17, RNA in situ) PMID:19712265
- Lrrtm3 (leucine rich repeat transmembrane neuronal 3): (TS18, RNA in situ) PMID:16860615; (TS16, RNA in situ) PMID:16860615
- Mab21l2 (mab-21-like 2): (TS22, RNA in situ) PMID:10495284; (TS18, RNA in situ) PMID:10495284; 2 more
- Maml1 (mastermind like transcriptional coactivator 1): (TS17, RNA in situ) PMID:15019995
- Mef2a (myocyte enhancer factor 2A): (TS17, immunohistochemistry) PMID:8817457
- Melk (maternal embryonic leucine zipper kinase): (TS15, RNA in situ) PMID:10417823
- Mesp2 (mesoderm posterior 2): (TS17, immunohistochemistry) PMID:17490632
- Met (met proto-oncogene, receptor tyrosine kinase): (TS16, RNA in situ) PMID:8681797
- Mia3 (MIA SH3 domain ER export factor 3): (TS20, RNA in situ) PMID:15183315
- Mif (macrophage migration inhibitory factor (glycosylation-inhibiting factor)): (TS19, RNA in situ) PMID:10473131
- Mkx (mohawk homeobox): (TS19, RNA in situ) PMID:16408284; (TS21, RNA in situ) PMID:16408284
- Myf5 (myogenic factor 5): (TS19, RNA in situ) PMID:19100730; (TS19, RNA in situ) PMID:1652425; 4 more
- Myf6 (myogenic factor 6): (TS16, RNA in situ) PMID:12204280
- Myh3 (myosin, heavy polypeptide 3, skeletal muscle, embryonic): (TS16, RNA in situ) PMID:9808779
- Myod1 (myogenic differentiation 1): (TS17, immunohistochemistry) PMID:7929574; (TS19, RNA in situ) PMID:1618140; 2 more
- Myog (myogenin): (TS17, RNA in situ) PMID:10898959; (TS19, RNA in situ) PMID:10898959; 2 more
- Nav2 (neuron navigator 2): (TS19, RNA in situ) PMID:15158073
- Nck1 (non-catalytic region of tyrosine kinase adaptor protein 1): (TS17, knock-in reporter) PMID:12808099
- Nck2 (non-catalytic region of tyrosine kinase adaptor protein 2): (TS17, knock-in reporter) PMID:12808099
- Ndrg1 (N-myc downstream regulated gene 1): (TS17, RNA in situ) PMID:10381566
- Nkd2 (naked cuticle 2): (TS19, RNA in situ) PMID:15511637
- Nkx3-1 (NK3 homeobox 1): (TS17, RNA in situ) PMID:9510022; (TS19, knock-in reporter) PMID:12204261
- Notch2 (notch 2): (TS19, RNA in situ) PMID:17531978
- Nrk (Nik related kinase): (TS19, RNA in situ) PMID:10559491
- Nrp2 (neuropilin 2): (TS19, RNA in situ) PMID:15511637
- Nxn (nucleoredoxin): (TS17, RNA in situ) PMID:9119370
- Pappa (pregnancy-associated plasma protein A): (TS17, RNA in situ) PMID:14973274
- Pax1 (paired box 1): (TS19, RNA in situ) PMID:8155581; (TS17, RNA in situ) PMID:8026324; 2 more
- Pax3 (paired box 3): (TS22, RNA in situ) PMID:2022185; (TS19, RNA in situ) PMID:8155581; 3 more
- Pax7 (paired box 7): (TS17, RNA in situ) PMID:10079229
- Pax9 (paired box 9): (TS17, RNA in situ) PMID:10804169
- Pcsk6 (proprotein convertase subtilisin/kexin type 6): (TS17, RNA in situ) PMID:9291583
- Pdgfa (platelet derived growth factor, alpha): (TS17, RNA in situ) PMID:11060232
- Pdzrn3 (PDZ domain containing RING finger 3): (TS19, RNA in situ) PMID:15511637
- Pknox2 (Pbx/knotted 1 homeobox 2): (TS17, immunohistochemistry) PMID:12412021
- Plagl1 (pleiomorphic adenoma gene-like 1): (TS21, knock-in reporter) PMID:15647320
- Plpp3 (phospholipid phosphatase 3): (TS20, knock-in reporter) PMID:19123136; (TS20, RNA in situ) PMID:19123136
- Ptch1 (patched 1): (TS18, RNA in situ) PMID:8647801
- Ptk7 (PTK7 protein tyrosine kinase 7): (TS19, RNA in situ) PMID:15019986
- Rarg (retinoic acid receptor, gamma): (TS19, RNA in situ) PMID:2161730
- Reep6 (receptor accessory protein 6): (TS17, RNA in situ) PMID:17576135
- Resf1 (retroelement silencing factor 1): (TS20, RNA in situ) PMID:15861396; (TS19, RNA in situ) PMID:15861396
- S1pr2 (sphingosine-1-phosphate receptor 2): (TS20, RNA in situ) PMID:18924241
- S1pr3 (sphingosine-1-phosphate receptor 3): (TS17, RNA in situ) PMID:18924241; (TS20, RNA in situ) PMID:18924241
- S1pr5 (sphingosine-1-phosphate receptor 5): (TS17, RNA in situ) PMID:18924241
- Scx (scleraxis scleraxis bHLH transcription factor): (TS21, RNA in situ) PMID:16408284; (TS20, RNA in situ) PMID:16408284
- Sema3a (sema domain, immunoglobulin domain (Ig), short basic domain, secreted, (semaphorin) 3A): (TS16, RNA in situ) PMID:8817451
- Sema5a (sema domain, seven thrombospondin repeats (type 1 and type 1-like), transmembrane domain (TM) and short cytoplasmic domain, (semaphorin) 5A): (TS16, RNA in situ) PMID:8817451
- Septin3 (septin 3): (TS17, RNA in situ) PMID:10446280
- Septin9 (septin 9): (TS15, RNA in situ) PMID:12039034
- Shisa2 (shisa family member 2): (TS19, RNA in situ) PMID:16773659
- Slc9a9 (solute carrier family 9 (sodium/hydrogen exchanger), member 9): (TS20, RNA in situ) PMID:14569117
- Smad2 (SMAD family member 2): (TS17, immunohistochemistry) PMID:12799085
- Snai2 (snail family zinc finger 2): (TS17, RNA in situ) PMID:9671584
- Sox11 (SRY (sex determining region Y)-box 11): (TS21, RNA in situ) PMID:9337129; (TS20, RNA in situ) PMID:9337129
- Sox9 (SRY (sex determining region Y)-box 9): (TS18, RNA in situ) PMID:10556064
- Sp5 (trans-acting transcription factor 5): (TS16, RNA in situ) PMID:11231070
- Spred2 (sprouty-related EVH1 domain containing 2): (TS19, knock-in reporter) PMID:20882678
- Spry2 (sprouty RTK signaling antagonist 2): (TS20, RNA in situ) PMID:11960706
- Stk36 (serine/threonine kinase 36): (TS21, RNA in situ) PMID:10806483
- Tbx1 (T-box 1): (TS20, RNA in situ) PMID:12915323
- Tbx10 (T-box 10): (TS20, RNA in situ) PMID:12915323
- Tbx18 (T-box18): (TS16, RNA in situ) PMID:15469977; (TS17, RNA in situ) PMID:12620991; 1 more
- Tcap (titin-cap): (TS17, RNA in situ) PMID:9817758
- Tcf15 (transcription factor 15): (TS17, RNA in situ) PMID:26718008
- Tcof1 (treacle ribosome biogenesis factor 1): (TS16, RNA in situ) PMID:9158147
- Tenm4 (teneurin transmembrane protein 4): (TS17, RNA in situ) PMID:12915301
- Tfdp1 (transcription factor Dp 1): (TS20, RNA in situ) PMID:9000141
- Trim71 (tripartite motif-containing 71): (TS19, RNA in situ) PMID:16477647
- Ttn (titin): (TS21, RNA in situ) PMID:8604138; (TS20, RNA in situ) PMID:8604138
- Twist1 (twist basic helix-loop-helix transcription factor 1): (TS20, RNA in situ) PMID:8573722
- Uncx (UNC homeobox): (TS16, RNA in situ) PMID:15469977; (TS19, RNA in situ) PMID:17490632; 6 more
- Wnt16 (WNT family member 16): (TS19, RNA in situ) PMID:18364260
- Xirp1 (xin actin-binding repeat containing 1): (TS21, RNA in situ) PMID:10021346
- Ybx3 (Y box protein 3): (TS20, immunohistochemistry) PMID:16954378
- Zic2 (zinc finger protein of the cerebellum 2): (TS17, immunohistochemistry) PMID:17490632; (TS17, RNA in situ) PMID:17490632
- Zic3 (zinc finger protein of the cerebellum 3): (TS17, immunohistochemistry) PMID:17490632; (TS17, RNA in situ) PMID:17490632

Further genes annotated to more specific terms (49):
Stc1, Col4a1, Anxa11, Nbl1, En1, Acta1, Col1a2, Cyp26a1, Acvr1, Hoxb7, Dct, Nid1, Lamb1, Foxc1, Lama1, Yaf2, Scube3, Hs6st2, Nkx3-2, Cited1, Cyp26b1, Extl1, Vgll2, Gja1, Mdk,
Tgfb2, Ankrd2, Apod, Sim1, Flna, Bhlhe41, Gtf2ird1, Foxf1, Foxc2, Fgf7, Pdgfra, Lrrtm4, Lamc1, Arid5b, Dpf3, Rxrg, Popdc2, Lingo1, Fgf12, Msc, Hymai, Col1a1, Snai1, Pcdh19
